Highly expressed in Mononuclear immune cell
Rattus norvegicus, miEAA, Cellular miRNAome Highly expressed mature

microRNAs (14):
rno-let-7c-5p, rno-let-7f-5p, rno-let-7g-5p, rno-let-7i-5p, rno-miR-142-5p, rno-miR-146b-5p, rno-miR-148a-3p, rno-miR-150-5p, rno-miR-181a-5p, rno-miR-191a-5p, rno-miR-21-5p, rno-miR-26b-5p, rno-miR-486, rno-miR-92a-3p
